Organism: Homo sapiens
Source: Enrichr library Rummagene transcription factors
Set type: gene sets mined from supplementary tables of open-access papers
Resource: https://rummagene.com/

Genes (455):
DBT, DDX5, NEFL, CDK17, GNB2, ATXN7L3, RTRAF, FTSJ3, FLOT1, RRP1, DUSP11, HSPA5, RAC1, XRCC5, C4B, CAT, RAB10, GNAS, PPM1D, NOP53, FARSB, ZNF575, LSAMP, BLMH, GPC1,
FYTTD1, HDAC1, BASP1, ZNF207, TXN, HPX, ENY2, ATAD3C, U2AF1, MPG, MDK, DDX21, USP22, DDX1, EIF5A, TAF15, H3C13, ILF2, TRRAP, MINAR1, POLDIP3, DHX30, DACT3, UTP11, H3-3A,
PHC2, CEP85L, RPS19BP1, IGF2BP1, ZNF609, MARK3, KAT2A, ATP5PO, ATP5F1A, ATP5F1C, ELAVL3, CNOT6, KPRP, NES, TAF6L, YWHAZ, H2AC4, SALL3, H1-2, KIF7, SFPQ, UTP3, CNOT10, RERE, PKM,
SLC25A5, PRPH, GGCT, NIFK, CHTOP, CIT, PTBP1, GNAI2, ALPL, NPM1, SNRPB, RSL24D1, PFN1, SRSF3, CRABP1, GPC6, LIN28A, IGF2BP2, RRP36, TRMT112, TAF12, FUOM, RAVER1, MAP2, DDX18,
C4A, PPM1E, FLOT2, SLC25A11, RACK1, PWP1, SLX9, PCMT1, RBM39, RBM6, ATP5PD, ZNF22, CNOT2, ILF3, CCN2, ARF1, NTPCR, CNTN2, CCDC88A, PRDX5, GNAO1, GATAD2B, UBA1, DDX56, MAGED2,
DPYSL3, LUC7L2, MTA1, PABPC3, CKB, CCDC86, RBIS, ATXN7L2, FABP5P3, SF3B3, ZBTB9, MBD3, H2AZ1, NEUROG2, H2AC8, KIF5A, TOP2A, SERBP1, C1QBP, NOLC1, EEIG2, RIOX1, HSD17B12, TADA2B, HP1BP3,
TF, CAPRIN1, CNOT1, RRS1, ALYREF, CCDC137, ARMCX3, CYB5R3, GPATCH2L, RAB1A, DDX28, DPM1, CNOT8, BUB3, DYNLL1, DNAJC9, THRAP3, NUSAP1, KCNH2, LZTS1, CNOT11, TADA1, CNOT12, ZNF768, ID4,
H2BC5, DCX, YWHAE, DCLK1, RALA, UCHL1, GNB1, NUCLEOLIN, SELENOH, DCAF13, RBM12B, G3BP2, MTA2, SBSN, RBM14, GAPDH, SESTD1, NCOA5, SRP14, RAB6D, SENP3, ZNF664, CBX3, ERLIN1, PLCD3,
PRKDC, CALM1, EDIL3, LDHB, C4B_2, CALML5, CNOT6L, SSR4, LLPH, RBM14-RBM4, ARGLU1, INPP5E, NDUFS4, ZNF593, RBBP7, RRP1B, DPYSL2, GSTP1, CNOT3, COL26A1, DHX9, FMR1, DLST, RAB6A, MAP3K20,
INA, SH2B1, H3C14, RAB14, EWSR1, ARF4, PPIA, H1-6, GATAD2A, MTA3, TRIM71, CHD4, ZNF444, STAU1, CDC42, SERPINH1, SSRP1, TPI1, FUS, RUNX1T1, PRKCI, POM121, SUB1, SEC13, NEFM,
RCN2, ZNF608, EPB41L5, SUPT20H, YBX1, YWHAG, RNF220, TRIM28, CCDC8, PABPC4, PRR11, CISD3, CNOT9, PSPC1, NFKBIL1, DHX15, COX6C, FARSA, GNL3L, RAN, ATP5F1B, SERPINB12, DIMT1, EPB41L4B, FHL1,
MAP1B, IGF2BP3, DDX17, H1-3, MAST1, AZGP1, SUPT16H, VDAC2, PABPC1, VCAN, LRRC59, XRCC6, IGF2, VDAC1, KRAS, TGM3, EIF1AY, SNRPD3, ALDOA, DPYSL5, H2AX, GTF2I, KHDRBS1, TJP1, RRP7BP,
POU3F2, FXR1, ZNF771, EIF5AL1, GNL3, GPRIN3, DNTTIP2, H1-10, FABP5, RRP12, PPIG, SEC16A, NACA, ECM1, SGF29, HMGB1, BTBD10, VCPIP1, NDUFS5, RAB6C, S100A9, NAP1L1, ATAD3B, SALL1, SINHCAF,
ZBTB10, MTCL2, LIG3, TRA2B, CNOT7, ZNF512, MARCKS, LTV1, PTN, GTPBP4, GNG2, MARCKSL1, VCP, SUPT7L, YES1, CEP170, IFFO1, NEFH, TCOF1, PPP1CA, ERH, RTCB, FBL, GNAI3, RBM28,
PHGDH, POM121B, RBFA, PHB1, POM121C, SNRPD1, BCKDK, SFRP1, ERLIN2, KAT2B, PIMREG, CRMP1, H1-0, FASN, TOP2B, KIF5C, MAP7D1, EIF4A3, SDAD1, ZNF638, ZNF124, PRDX2, BCLAF1, FXR2, RBMX,
HADHA, EPRS1, IGFBP3, YWHAB, PRPF19, EIF4A1, RRP7A, ALB, HSP90B1, NCBP2AS2, PARP1, YBX3, YWHAH, GPC4, SNRPD2, UTP14C, RBBP4, UTP14A, ARG1, YWHAQ, DDX39B, SUPT3H, PHB2, GNL2, KCTD20,
TUFM, DCC, H3-5, ZNF696, FAF1, SRSF7, HDAC2, ASF1B, TADA3, IMMT, TP53INP2, AGK, H3C15, KLF12, DDX3X, TAF9B, FCF1, MAST2, MAP7, MACROH2A1, TAF10, WDR5, NONO, LYN, GPC2,
PRR3, SLC25A4, TOP1, PRDX1, CCN1, ELAVL2, HSP90B2P, NOM1, SAFB, ZNF670, ATAD3A, MED19, FGFBP3, H1-5, CENPV, SLTM, PTMS, CRIPT, EIF1AX, CTSD, TMA16, PIP, TAF5L, TAF9, ASF1A,
RHOC, CCDC59, EFCAB14, SALL2, ZNF136

Gene list: PMC10189495-mmc10.xlsx-TCF4 wk1-Gene TCF4
Study: PMC10189495
